Organism: Homo sapiens
Source: Harmonizome dataset COMPARTMENTS Text-mining Protein Localization Evidence Scores
Set type: cellular component
Association: protein-cellular component associations from automated text-mining of biomedical literature
Measurement: association by text-mining

Genes (133):
- GSTT4 (glutathione S-transferase theta 4)
- GSTT1 (glutathione S-transferase theta 1)
- MDS2 (myelodysplastic syndrome 2 translocation associated)
- GSTM1 (glutathione S-transferase mu 1)
- PGBD3 (piggyBac transposable element derived 3)
- XRCC1 (X-ray repair cross complementing 1)
- H2AX (H2A.X variant histone)
- POLQ (DNA polymerase theta)
- PGBD5 (piggyBac transposable element derived 5)
- ERCC2 (ERCC excision repair 2, TFIIH core complex helicase subunit)
- RPL29 (ribosomal protein L29)
- NPB (neuropeptide B)
- MNT (MAX network transcriptional repressor)
- CYP1A1 (cytochrome P450 family 1 subfamily A member 1)
- STYX (serine/threonine/tyrosine interacting protein)
- TCTA (T cell leukemia translocation altered)
- MTHFR (methylenetetrahydrofolate reductase)
- XRCC3 (X-ray repair cross complementing 3)
- RET (ret proto-oncogene)
- AVPR2 (arginine vasopressin receptor 2)
- TLR1 (toll like receptor 1)
- HPRT1 (hypoxanthine phosphoribosyltransferase 1)
- NAT2 (N-acetyltransferase 2)
- TP53 (tumor protein p53)
- SOD2 (superoxide dismutase 2)
- AS3MT (arsenite methyltransferase)
- EPHX1 (epoxide hydrolase 1)
- NUAK1 (NUAK family kinase 1)
- GSTP1 (glutathione S-transferase pi 1)
- TRIP12 (thyroid hormone receptor interactor 12)
- OGG1 (8-oxoguanine DNA glycosylase)
- MCM8 (minichromosome maintenance 8 homologous recombination repair factor)
- NINL (ninein like)
- CBS (cystathionine beta-synthase)
- CAD (carbamoyl-phosphate synthetase 2, aspartate transcarbamylase, and dihydroorotase)
- GSTA3 (glutathione S-transferase alpha 3)
- GSTA2 (glutathione S-transferase alpha 2)
- GSTA4 (glutathione S-transferase alpha 4)
- GSTA1 (glutathione S-transferase alpha 1)
- H4C8 (H4 clustered histone 8)
- H4C14 (H4 clustered histone 14)
- H4C15 (H4 clustered histone 15)
- H4C2 (H4 clustered histone 2)
- H4C3 (H4 clustered histone 3)
- H4C6 (H4 clustered histone 6)
- H4C5 (H4 clustered histone 5)
- H4C1 (H4 clustered histone 1)
- H4C11 (H4 clustered histone 11)
- H4C12 (H4 clustered histone 12)
- H4C4 (H4 clustered histone 4)
- H4C9 (H4 clustered histone 9)
- H4C13 (H4 clustered histone 13)
- H4C16 (H4 histone 16)
- MTRR (5-methyltetrahydrofolate-homocysteine methyltransferase reductase)
- MEGF6 (multiple EGF like domains 6)
- CHIA (chitinase acidic)
- SHPK (sedoheptulokinase)
- CUL4B (cullin 4B)
- H2AC20 (H2A clustered histone 20)
- H2AC18 (H2A clustered histone 18)
- H2AC19 (H2A clustered histone 19)
- H2BC9 (H2B clustered histone 9)
- H2BC26 (H2B clustered histone 26)
- H2BC18 (H2B clustered histone 18)
- H2BC5 (H2B clustered histone 5)
- SHD (Src homology 2 domain containing transforming protein D)
- H2BC4 (H2B clustered histone 4)
- H2BC7 (H2B clustered histone 7)
- H2BC1 (H2B clustered histone 1)
- MACROH2A1 (macroH2A.1 histone)
- XPC (XPC complex subunit, DNA damage recognition and repair factor)
- CYP1A2 (cytochrome P450 family 1 subfamily A member 2)
- MTR (5-methyltetrahydrofolate-homocysteine methyltransferase)
- CYP2E1 (cytochrome P450 family 2 subfamily E member 1)
- MIER1 (MIER1 transcriptional regulator)
- CYP2B6 (cytochrome P450 family 2 subfamily B member 6)
- NR2F1 (nuclear receptor subfamily 2 group F member 1)
- CNGB1 (cyclic nucleotide gated channel subunit beta 1)
- HSPA2 (heat shock protein family A (Hsp70) member 2)
- CD8A (CD8 subunit alpha)
- SHC2 (SHC adaptor protein 2)
- GPX5 (glutathione peroxidase 5)
- GPX4 (glutathione peroxidase 4)
- PPIG (peptidylprolyl isomerase G)
- CDKN1A (cyclin dependent kinase inhibitor 1A)
- GRHL1 (grainyhead like transcription factor 1)
- NADK (NAD kinase)
- GPX1 (glutathione peroxidase 1)
- TIE1 (tyrosine kinase with immunoglobulin like and EGF like domains 1)
- TUBA1A (tubulin alpha 1a)
- ATM (ATM serine/threonine kinase)
- TRIM13 (tripartite motif containing 13)
- FOLH1 (folate hydrolase 1)
- RAD51 (RAD51 recombinase)
- NMS (neuromedin S)
- PTMS (parathymosin)
- RUNX1T1 (RUNX1 partner transcriptional co-repressor 1)
- AGAP2 (ArfGAP with GTPase domain, ankyrin repeat and PH domain 2)
- HSPA4 (heat shock protein family A (Hsp70) member 4)
- P4HTM (prolyl 4-hydroxylase, transmembrane)
- CAT (catalase)
- MN1 (MN1 proto-oncogene, transcriptional regulator)
- SNRNP200 (small nuclear ribonucleoprotein U5 subunit 200)
- XRCC6 (X-ray repair cross complementing 6)
- GPANK1 (G-patch domain and ankyrin repeats 1)
- TUB (TUB bipartite transcription factor)
- H2AC7 (H2A clustered histone 7)
- H2AJ (H2A.J histone)
- H2AC14 (H2A clustered histone 14)
- H2AC17 (H2A clustered histone 17)
- H2AC12 (H2A clustered histone 12)
- H2AC11 (H2A clustered histone 11)
- MACROH2A2 (macroH2A.2 histone)
- H2AC8 (H2A clustered histone 8)
- H2AC4 (H2A clustered histone 4)
- H2AZ2 (H2A.Z variant histone 2)
- FHIT (fragile histidine triad diadenosine triphosphatase)
- TOB1 (transducer of ERBB2, 1)
- H2AB1 (H2A.B variant histone 1)
- H2AB2 (H2A.B variant histone 2)
- LRBA (LPS responsive beige-like anchor protein)
- CDK1 (cyclin dependent kinase 1)
- MRE11 (MRE11 double strand break repair nuclease)
- MMD (monocyte to macrophage differentiation associated)
- H3-7 (H3.7 histone (putative))
- RPA1 (replication protein A1)
- H3-3A (H3.3 histone A)
- H3-3B (H3.3 histone B)
- BBS2 (Bardet-Biedl syndrome 2)
- FRY (FRY microtubule binding protein)
- B3GAT2 (beta-1,3-glucuronyltransferase 2)
- CYCS (cytochrome c, somatic)
- ROM1 (retinal outer segment membrane protein 1)

Set: micronucleus
A membrane-bounded organelle of ciliated protozoan cells that contains a diploid copy of the cell's complete genome. Sections of contiguous sequence in the macronucleus are often interrupted by internal eliminated sequences (IES), and may be permuted, in micronuclei. Genic transcription is not found in micronuclei. Some ciliate species may contain multiple micronuclei per cell. (Gene Ontology, GO_0031040)
